LINC02525 (long independently transcribed non-coding RNA 2525)
Homo sapiens, LncTarD

Positively regulated targets (1):
- RPL35 (ribosomal protein L35): Neuroblastoma, interact with protein, apoptosis process(+);cell growth(+);prognosis;cell proliferation(+); PMID 31690716
